Organism: Danio rerio
Source: Gene Ontology annotations
Aspect: biological process
Evidence codes: IBA biological aspect of ancestor; IEA electronic annotation; IMP mutant phenotype; ISS sequence or structural similarity

Genes annotated directly (13):
- aktip (akt interacting protein): involved in, ISS
- clvs2 (clavesin 2): involved in, ISS; IBA
- fhip1b (FHF complex subunit HOOK interacting protein 1B): involved in, ISS; IBA
- gaa (alpha glucosidase): involved in, IBA
- gba1 (glucosylceramidase beta 1): involved in, IEA
- gnptab (N-acetylglucosamine-1-phosphate transferase subunits alpha and beta): involved in, ISS; IBA
- hook1 (hook microtubule tethering protein 1): involved in, ISS
- lamtor1 (late endosomal/lysosomal adaptor, MAPK and MTOR activator 1): involved in, IEA
- lyset (lysosomal enzyme trafficking factor): involved in, ISS
- mfsd8 (major facilitator superfamily domain containing 8): involved in, IBA
- rpgra (retinitis pigmentosa GTPase regulator a): acts upstream of or within, IMP PMID:41288322
- vps18 (VPS18 core subunit of CORVET and HOPS complexes): involved in, IBA
- zfyve26 (zinc finger, FYVE domain containing 26): involved in, IEA

Further genes annotated to more specific terms (7):
atp6v0a1a, osbpl10a, osbpl10b, osbpl11, pikfyve, rab34b, tmem175

GO term: lysosome organization
A process that is carried out at the cellular level which results in the assembly, arrangement of constituent parts, or disassembly of a lysosome. A lysosome is a cytoplasmic, membrane-bounded organelle that is found in most animal cells and that contains a variety of hydrolases.
Identifier: GO:0007040
Synonyms: lysosome organisation
Parent terms: is a lytic vacuole organization
Child terms with annotated genes: phagolysosome assembly (4); lysosomal membrane organization (3)
